Autoimmune Hepatitis
Homo sapiens, Harmonizome dataset DisGeNET Gene-Disease Associations

An autoimmune disease of gastrointestinal tract that results_in inflammation located_in liver caused by the body's immune system attacking the liver cells. (Human Disease Ontology, DOID_2048)

Link: https://www.disgenet.org/browser/0/1/0/C1332355
Set type: disease
Association: gene-disease associations curated from genetic association studies
Measurement: genetic association by data aggregation from genome-wide association and other genetic association studies

Genes (216):
NOS2, C6orf120, FCGR2B, HLA-DRB4, STAT4, IL17RE, GPR39, UGT1A7, IL17A, DLAT, PGAM5, UGT1A5, GSTM1, FAS, HAMP, CXCL10, ARG1, KLF14, RORC, PPIG, IL5, RPS20, FASLG, CYP2C19, MYDGF,
GSTK1, ATXN2, GATA3, KLHL12, TLR3, IL17C, KRT8, SYCE1L, TLR2, KLHL1, SMUG1, IL37, IL10, TG, ACTB, CYP3A4, IL2RA, HRAS, IDO1, UGGT1, CXCL8, TPO, CASP1, LGALS3BP, ACTA1,
UGT1A3, IL25, IL21, NUDT15, NLRP3, C1S, HLA-DRB3, TRIM21, IL7R, FBL, KIR3DL1, RNPC3, HLA-DQA1, RIPK3, ABCC4, TBX21, TGFB1, CXCR1, SEPSECS, ICOS, HSPD1, CCR3, AIRE, CD24, IL1RN,
IL34, ATN1, CCL5, HLA-DRB1, CYP2D6, ALDOB, TNFRSF14, JAM3, IFNA1, ALB, INS, CD74, NFE2L2, HPGDS, ABCC2, PTPRC, KLRC4-KLRK1, IL4, MMP1, CRP, IFNA2, CTLA4, TPMT, PDCD1, PTPN22,
CCL2, ARSA, HLA-C, MIF, ASPH, KRT18, IL1A, FH, CARD10, KIR2DS1, GEM, FANCC, SLCO6A1, CYP1A2, TNIP1, HLA-DQA2, CD28, GPT, CXCL12, IFNB1, HHIP, UGT1A9, SLC17A5, ENAM, RBM45,
TNFSF13B, UGT1A8, IL1B, S100A1, MSC, YY1, FOXP3, CD274, UMOD, CCR7, FTCD, WDR11, SLC35A2, PDIA3, IL6, SLC2A3, TNF, TNFAIP3, GLI2, IFNG, NR2C2, OGT, CD40LG, PDC, DCK,
HLA-B, INPP5D, FCRL3, IL2, HLA-A, HLA-DPB1, UGT1A10, RETN, UGT1A6, KRT20, IL18, UGT1A1, IL22, MAP3K7, C4A, CD1D, IL9, GCG, STXBP2, IFNA13, IL13, CYP2B6, TRAF6, TIPE2, LEP,
HLA-DOA, NOX4, BTG3, MS4A1, DBT, CYP2C9, GABPA, CYP2E1, PDCD1LG2, AMELX, GATA2, CD200, ISG20, HAVCR2, IL33, S100B, VDR, MLKL, KLRK1, GSTM2, FCGR2A, TSHR, GSTT1, HLA-DQB1, CHRNA4,
MPRIP, SH2B3, FGL2, LGALS9, POMC, OPRD1, OCA2, CXCL1, ADA, CYP2D7, GOLM1, IL4R, DNASE1, NR3C1, UGT1A4, HK1
